Gene set: intracellular organelle
Species: Homo sapiens
Database: Harmonizome dataset COMPARTMENTS Experimental Protein Localization Evidence Scores
Description: Organized structure of distinctive morphology and function, occurring within the cell. Includes the nucleus, mitochondria, plastids, vacuoles, vesicles, ribosomes and the cytoskeleton. Excludes the plasma membrane. (Gene Ontology, GO_0043229)
Set type: cellular component
Association: protein-cellular component associations by integrating evidence from experimental studies
Measurement: association by data aggregation

Genes (1642):
RRP1, GOLGB1, NASP, HNRNPM, GOLM2, ZFPL1, SRRM1, RPA2, SLTM, CANX, GRSF1, BCAP31, NOLC1, GORASP2, RRP1B, SCAF4, KTN1, THRAP3, SON, PDIA3, GOLGA2, KHDRBS1, TUFM, SF3A1, CS,
HSPA9, NR1D2, PCNT, SAFB, SMARCC1, HSPD1, CHCHD2, HDGF, SNW1, GPKOW, KRI1, HNRNPK, HNRNPC, HBP1, GATAD2A, HDAC1, CFAP410, SARNP, ATP5F1B, CMTM2, DIABLO, BARHL2, KIF4B, KIF4A, PRPF4,
TMPO, NOP58, SHMT2, JUN, NONO, TKT, RALY, DTNBP1, HNRNPUL1, TMEM87A, NELFA, RCN2, PRPF19, TPR, TOMM20, NUMA1, GOPC, UTP6, SP1, CREB1, API5, HSP90B1, ACAT1, DDX21, PRPF40A,
RECQL, NES, MTA2, ETFA, ETFB, KIF20A, SDF4, PPP1R8, TOMM70, EBNA1BP2, SCAF8, KHSRP, LRPPRC, HP1BP3, LRRC59, PHB2, LUC7L3, MCM4, SART1, MDH2, COX20, DDX42, MRPL45, QRICH1, SEPTIN9,
RBM12, SOX9, TRAP1, AKAP1, CDK5RAP2, DNMT3A, ARGLU1, CCNT1, RRBP1, PPM1G, ATF7IP, CFAP97, PDS5A, PDS5B, ADPRS, TCOF1, ITGAE, PHACTR3, RAD9A, ERGIC1, GSDMC, LPCAT2, LPCAT1, ETHE1, VPS13A,
TMEM165, KRR1, ZNF830, SUGCT, DENND2B, ST7, RPL12, FUBP1, TTC27, OBSCN, SORBS2, BCLAF1, PCNA, PCNP, ILF2, LMX1A, PCSK7, SKA1, PPP1R13B, XRCC1, BPNT1, KLHDC3, ACTN1, ACTN4, COX5B,
SLC35F4, ZNF655, ZNF384, PC, SLC25A31, RIMKLA, SMU1, MPHOSPH10, ANAPC2, ANAPC4, PSMD12, CALU, RFC2, TRIM8, TRIM3, DCXR, MRPS9, SMARCC2, RIF1, HNRNPA0, CTSB, EMD, TMEM94, UBA3, UBA1,
PHF20, POGZ, IP6K1, NFKBIE, SUPT5H, RHBDD3, KLC4, CHCHD3, ZNF519, ZNF514, NDE1, PLPBP, TXN2, CHST12, SCO1, BCORL1, DBR1, RBM26, RBM27, RBM25, RBM22, EPHA6, SRSF11, NECTIN3, GFM2,
USP36, TEFM, HNRNPR, CLYBL, MAP4, ANKMY2, PDHX, PPHLN1, FAHD1, UBTF, CDCA2, ZNF592, GLO1, TTC19, EPG5, WAPL, PCM1, RTRAF, TUT4, TACO1, PHF3, BMS1, DOCK2, PPP1R14A, OCIAD2,
TEKT2, FOS, SEC14L5, VPS26C, LTA4H, NUP153, MAPK1, SYAP1, CCDC181, GPRIN2, RAB29, BUB3, TMEM131, INPP4B, GLG1, USF3, VHL, KCTD20, APBB2, WDR3, ACOD1, ATP6V1E1, DDI2, RFC5, CBX5,
ERCC3, ERCC5, PFKM, OXA1L, ARG1, ABL1, HNRNPD, KCNF1, CTBP1, EPS15L1, TCIRG1, YRDC, RPS6KB1, POLR3E, POLR3B, POLR3C, SCRN2, SLC6A14, CALHM3, ACO2, TMEM69, IGFALS, PDXDC1, ZNF544, RARS1,
PCYT2, CCAR1, NOP14, SCML1, CDHR3, NOP53, ZNF789, CNKSR3, TBC1D12, CACTIN, TTI2, UHRF2, KNL1, FAM50A, AAMDC, FHL2, FTH1, KLHL7, SYNE2, FLNA, PRKCSH, PSMD4, PSMD7, TCEANC, HDAC2,
HDAC9, CMC2, HDHD5, CEBPE, RARG, RSL1D1, ODF2L, ZC3H14, ZC3H18, DHX9, B2M, NOP2, LRPAP1, MUS81, PLRG1, ADNP, PUM3, SECISBP2L, ZNF3, BRD1, ZSCAN1, SUPT20H, SRRM2, ARHGAP28, SCAF11,
OGDH, H3-3A, LRRC41, FNDC1, PWWP2B, ODAD3, KASH5, CITED2, NANS, CGRRF1, RPA1, REC8, NCAPG2, FOXP1, YAF2, VCF2, CCDC59, FBXO38, ACBD3, ACBD5, WDHD1, SKAP2, LMNB1, MRPS28, MRPS22,
ATP5ME, ME2, CLPP, KRT13, MEPCE, COL11A1, FUS, SMARCE1, CLK4, SPATA32, PRP4K, ZNF470, FRS3, B4GALT1, TAF7, TAF5, TAF1, TSPAN33, HDLBP, ARFGEF1, KARS1, PDCD11, ATP5IF1, VAPB, VAPA,
CFAP95, PRPF8, NAP1L1, USO1, TARBP1, PSPC1, PTPA, TBC1D23, SLC24A1, EXOSC9, NOC2L, IFI16, TFIP11, SUN2, H3C10, USP22, CARD8, PARN, DDX5, DDX1, ZNF217, NIFK, RAD21, JPH4, SLITRK3,
TST, ARMCX3, NOP56, LTAP1, PIN1, ZC3H4, NUP88, APOL6, TESK2, H3-4, CEP170, NCAPH, BNIP3L, PTBP1, LONP1, RCC1, NDUFAF2, MAVS, FOXP3, DNAJB4, TJAP1, UQCRQ, PTPN1, C10orf95, AKAP8L,
PSMA5, UBR2, ZNF821, ZNF317, TOMM6, MCRS1, EIF3F, MKKS, DIDO1, POLR1F, RBM8A, TTF1, PGM2, CDC27, CDC26, BICRAL, SLC38A10, ESF1, TARDBP, IFT54, CALD1, CSTF2, SYMPK, ICA1L, PRCC,
ACAP2, GALNT2, WDR27, KIF1C, NSFL1C, BOD1L1, PJVK, XPO5, MSL1, TBL3, PDE8A, MED8, TET2, PRDX1, AXIN2, ACADM, ACAD9, SMARCB1, FXYD5, RCN1, OGFOD2, RASGRF1, POLR1A, ECHS1, SUGP1,
EEF1AKMT3, PFKFB3, SETD5, RRM2B, TP53, RBFOX2, FBXL4, PITRM1, TOMM22, ERAP2, IDH3B, FLOT2, SERHL2, BSDC1, EXOC4, SSH3, ZNF766, ANKRD40, RBM33, RBM38, MCMBP, SLC10A3, FAM9B, POFUT3, TMEM39A,
HIC2, EFNB2, MRM2, IBTK, RAD51, INTS6, INTS4, INTS8, MPP1, SURF2, SURF6, CCDC136, BDNF, KDM5D, ETV4, CPLANE2, CDR2, LUZP1, GOLIM4, MLF2, KIAA1191, VCP, PBX1, MRPL28, CHD1L,
TSHZ1, WRAP53, CEP126, MCPH1, GRPEL1, BRF2, RRP15, CMTR1, GINM1, SPEN, GNAS, PTCD3, WWC1, RNF6, RNF2, SIRAL1, ZNF695, RUVBL1, TIMMDC1, ZNF347, NUDT15, TBC1D22B, NKTR, BRCA2, SUSD6,
GTPBP4, GTPBP8, PLK4, SMS, PCGF5, STC2, SGTA, TRIM42, HMGN3, CPSF6, GCC1, ZNF354B, WWTR1, SGO2, GABPA, TIMM9, ADAMTS20, CIC, MTA1, BACH1, RPS6KA2, CD74, CANT1, RPUSD3, CTDP1,
NLRP10, SMCR8, ZSCAN20, EIF4G2, ABHD14A, TACC3, KIF20B, MKI67, ATF1, ATF2, SNRNP27, SAMM50, WRNIP1, EPS8, DNTTIP2, GADL1, HAS3, FGFR4, MKX, HIBADH, ADGB, HDIP1, KATNIP, TNFAIP1, ARHGEF10,
RBM6, RBM5, COA3, TOP6BL, ZNF189, MRE11, ALPK2, ARHGAP11A, SFXN3, DLAT, FABP2, SEC61B, EP300, PPP4R3A, MED12, RAF1, CLCC1, HEXIM1, ZNF48, CDC45, NUDT6, MEF2D, PQBP1, GARIN2, OGG1,
FAM174C, FASTKD4, RNF44, NCOR2, NCOR1, CCN2, HADHA, FAM3C, MICOS10, PSMC6, ZNF800, NME8, MATR3, MCM7, MCM6, MCM2, TMF1, WTAP, C8orf48, P4HA2, P4HA1, SYNJ2BP, NIBAN2, SNRPA1, USF1,
TBX19, LIMA1, TCF7L2, KRT24, SPACA9, LINC02693, BLZF1, TNKS, PDLIM7, BKGD, QKI, RTN4, RAMAC, KIAA1671, OSBP, FIRRM, CRBN, SPATA31F1, SRFBP1, BTD, YOD1, FLYWCH1, H2AC8, CELF1, GNL2,
MTDH, ZNF200, GLYR1, PALB2, NSMAF, BPGM, CEP63, MRPL41, TRIP4, ARFGAP2, NPM1, ESS2, BYSL, VWA5B1, WDR81, USP25, USP24, TERF2IP, C1orf56, ZNF507, RACGAP1, ZBTB2, CARD17P, CUL4B, IMMT,
SLC60A2, FMNL3, MED24, SEPTIN2, HMGXB3, ZCCHC8, ZCCHC7, CHADL, ARID3B, PLEC, FNBP1, FNBP4, APOOL, NR3C1, RBM10, RBM17, RBM15, CYB5R3, RBBP6, SOX6, TGOLN2, ARHGEF40, CRTC2, CD2, RPL22L1,
GOLGA1, GOLGA3, GOLGA4, GOLGA5, ZNF287, RAD23B, RCOR1, EIF2B2, MYBL1, MYBL2, SRPX2, SRSF7, SRSF6, TIPARP, PLPP4, ZNF326, PIGY, ATG2B, AKAP4, AKAP8, AKAP9, DNAJC8, MECP2, BAD, NUCLEOLIN,
NCSTN, FRMD5, FRMD6, DPF2, GPALPP1, GMEB1, ZRANB3, ZRANB2, SNRPA, PRKAG2, ZDHHC18, DNAI1, ARFGAP1, U2AF1, U2AF2, ACTL9, RALGPS2, MIER1, PPP2R5D, CAPN14, SYNJ2, CDX2, POMP, PTPRE, IFT20,
WDR37, MBD4, REXO1, SLC25A13, ZNF280A, COX6B1, ZBTB11, SERTAD2, SERTAD4, FOSL2, IDH3A, VIM, FBXO44, AGA, NSDHL, SUB1, CLGN, FCER2, MEOX1, POLR2F, POLR2A, ITFG1, SIN3A, TAB3, TAB1,
SIM2, ICE2, PPIL2, YJU2, GPATCH1, MORF4L2, TBL1XR1, UBXN7, ANLN, SSBP1, SF3A3, RANBP3, PLCB3, COG6, PAK1IP1, MNAT1, OSCP1, RNF20, RNMT, DTYMK, TCF20, PSME3, MTFR1L, CDKN2A, CYP4V2,
ZNF862, XRN2, KIAA0586, PCK2, THOC1, WIPF2, RBM48, PPM1K, GINS3, SPAG7, NUCB2, CDC50A, SAMD15, FMR1NB, DDX18, ARMC10, TERB2, COPE, PM20D2, GPR132, RESF1, LRRC71, PNPLA1, SFPQ, WBP11,
RFXANK, TMEM115, MYO18A, WDR93, SOAT1, SMC5, TXNRD1, MCM3, CCDC47, CCDC40, COASY, CDKL5, CDKL3, PCMTD1, TOR1AIP1, KIFAP3, LAMTOR1, ANAPC11, PILRB, HADH, KGD4, MRPS30, TAF15, FH, NKAP,
CLOCK, KAT6A, SPATA20, SCAMP2, GOLM1, ACTL6B, HSPA6, LIFR, KHDC4, PES1, NUTF2, SEPHS1, PAPOLA, ZSCAN30, CYP51A1, FSAF1, IARS2, USP47, ZMYM3, GTF2I, NUP35, SLC1A5, MIPEP, CREBBP, SF3B1,
SF3B2, NSMCE4A, CWC25, UQCC4, KRT80, CCDC137, TECR, RSBN1L, SPIB, RAD17, PLEKHA3, UBN2, CC2D1A, SEPTIN12, BCL11A, C9orf78, BRIX1, ARID1A, MRTFB, EIF4H, EFNB1, GBP5, KNOP1, HTATSF1, ALDOB,
ZNF76, CPS1, PHF20L1, NSRP1, ITGA3, ITGA5, ITGA7, UFSP2, INKA2, SLC36A4, RLF, CRTAP, CPEB4, SRBD1, OPA3, AAAS, SAGE1, AAGAB, ZNF112, PRKAR2B, ITGA2B, PHACTR4, PHACTR2, OGFR, TIMM44,
ERGIC2, ERGIC3, SPG21, GSDMA, DLGAP5, FBXL14, OIP5, PTPN18, PTPN14, LYAR, FOXS1, CHMP7, CHMP5, TDG, LRRC27, LRRC23, MPDU1, LRRC20, FBXL9P, LPCAT3, CCDC174, CCDC175, BBOF1, EBP, SEC61A1,
SGSM3, KDM1A, KDM1B, BTG2, BTG1, GGA1, GGA2, PSMB7, PSMB5, PSMB4, PSMB3, PSMB2, TRIML2, NACC1, EVI2B, FOXN2, SNAP91, PIMREG, CIBAR1, SYCE1, TP53I3, ZNF839, LRIF1, SLC17A9, COBLL1,
HOXB13, PPP3CA, GPATCH2, MTCH2, MTARC1, MTARC2, BRIP1, TTC28, TTC24, MCL1, SORBS1, SORBS3, ODC1, FKBP14, FKBP15, FKBP11, FBXO11, CCDC71, STEEP1, RADX, UNC5C, MAP1S, CCP110, SDR42E1, ACSS2,
ZBTB7B, DKK1, C14orf119, DNPH1, UFD1, ILF3, DENND2D, PPP1R26, NGLY1, ZCCHC24, OTULIN, TGS1, ANKS1A, NDEL1, SP140L, TC2N, FAM151A, CDC34, PGLS, CCNA2, DYNC1I2, PYY, LAMB1, LAMB3, MPHOSPH9,
MPHOSPH8, MPHOSPH6, ASTN2, MGA, SAMD4A, RSRC1, RSRC2, ARHGAP40, NUP107, CDC42EP3, CDC42EP2, CDC42EP1, CDC42EP4, TESC, IL24, TIMP1, CLINT1, ADCY6, ADCY3, CLBA1, XRCC5, XRCC4, XRCC6, MEIS3, MEIS2,
MEIS1, C20orf96, ELAC2, MACROH2A2, OPTN, MCCC1, ZDHHC3, LHPP, GLT8D1, REG1A, REG1B, OSR1, BCL6, BCL3, NPEPL1, SERPINB1, FAM76B, EXD3, EXD2, ELP2, SPRYD4, KLHDC4, HDDC2, HDDC3, SPATA12,
C11ORF48, CSTPP1, HFE, ZNF213, GPR142, RIN2, PDCL, MMS19, ZNF419, ZNF415, GLIPR2, POU4F3, ACTN2, EZR, HEMK2, GPR157, ARB2A, GSTZ1, CRYZL1, NAT9, KYAT1, LYSET, SLC35F2, MPC1, TSPAN12,
TSPAN15, TMUB1, SYNCRIP, MMAB, ALG8, PDXK, ALG2, TRAPPC14, RDM1, KLHL17, KLHL18, MEAF6, NOTCH3, RAPGEF1, SNRPD3, IFT43, PIERCE1, CAPS2, ADIPOR2, MARK3, IGBP1, EFCAB13, EFCAB14, WDR13, WDR12,
WDR17, WDR18, FAM204A, SPMIP3, APEH, NKX6-1, KCTD10, KCTD17, KCTD18, SLC25A30, CHMP6, EEIG2, AGPS, C8orf33, C3orf62, GPC6, NSD2, EDC4, ATXN3L, ANAPC5, ANAPC7, PSMD14, PSMD10, PSMD13, RTF2,
NMI, LEUTX, EXOSC10, MOB2, NHSL3, CHPF, ZFHX4, DENND10, RAB27B, PABIR2, CYP2D6, DHX40, TRIM2, TRIM5, TRIM7, PPA2, NUP62, SIPA1, RMND1, NFYB, NLE1, SKIL, CYTH1, CYTH3, DPH3,
SPAST, TAF4B, DCT, TRPT1, ARCN1, AEN, CEP128, EIF4EBP1, YBEY, INTS11, RILPL1, C16orf46, LYPD5, RGS7, FSD1L, CDK2AP2, MRPS7, MRPS5, FAT3, LSM6, PLCD3, PLCD1, H1-4, H1-2, SOS2,
SOS1, CAB39, BCL2L13, GTF2H1, ALDH1B1, RYK, BLOC1S6, SLC38A7, SLC38A6, SLC38A9, YBX1, NCOA3, NCOA6, NCOA7, NCOA5, CISH, SREK1, ERG, CBLL1, ERH, RTL5, FRYL, DEXI, IDI1, IPMK,
UBXN10, UBXN11, FCHSD1, FCHSD2, MESD, FANCG, FANCE, FANCL, HOXA3, HOXA2, MTX1, LIAS, ATP10D, WWP1, TPI1, CTSH, CTSA, CTSV, AFF4, PWP2, PWP1, PHF23, RPAIN, GLUL, PNO1,
GPR61, RPAP2, POGK, SDS, PRUNE2, IP6K2, ACOT13, NFKBID, BLTP2, DLX5, GATAD1, TP63, PYGO1, PYGO2, FERMT2, DNAAF10, WDR91, SYNGR2, USP6NL, USP10, INPP1, UBAC1, RHBDD2, RPL7A, CHCHD5,
ZNF512, ZNF510, ZNF516, HNMT, TMTC2, TSPYL4, TSPYL2, XIRP1, VWF, GARRE1, B4GALNT4, C18orf32, FOXP4, NRP1, UBL4A, SIGLEC10, KIFC2, KIFC1, PROS1, NCKAP5L, TNKS2, HS6ST1, HS6ST2, INTS10, AGAP2,
YWHAH, YWHAG, CHST11, ROCK2, LRRC7, MORN4, PLD1, PLD2, RRP8, DOCK1, ZNF75D, TNFRSF12A, SCNN1D, TSLIG3B, SCUBE2, SMIM14, PPIG, PPID, PPIB, FGF1, CAMSAP1, DCPS, PTHLH, TPPP3, ANKRD52,
ANKRD50, KBTBD7, KBTBD4, KBTBD2, FAM91A1, RBM23, RBM28, ARL3, ARL2, ARL6, TSR2, NECTIN1, PIDD1, RWDD2A, SLC4A3, SLC4A2, DCTN2, DCTN3, DCTN6, KCMF1, KNTC1, BROX, MXRA7, IGSF3, ITGB5,
SLC37A1, KCNA10, NRDE2, ALDH5A1, SPTY2D1, CASD1, RNASEH2A, RNASEH2B, NEIL1, AHI1, C1QBP, RAD54L, ABCB1, ABCB7, ABCB6, ABCB8, SNRNP200, GADD45B, ZYG11B, ZNF276, ZNF275, ZNF274, CTXN1, MAML2, MAML1,
PRR33, SHFL, MKNK2, LRP4, STIM1, STIM2, MAP2, MAP7, CAMLG, PTPN23, FANK1, C6orf132, EBPL, TOM1L2, ANKMY1, TBX2, SUPT4H1, EED, MAPKAPK5, MAPKAPK2, LRRC14, LRRC10, EXOC3-AS1, SGF29, CCDC106,
TTC21B, SPATA9, AP5Z1, NTMT2, FGFR1OP2, ARFRP1, KDM2A, TRAPPC9, TRAPPC8, TRAPPC1, TSLIG2, WDCP, C2orf42, FOXM1, GDAP2, GDAP1, ILDR2, GATD1, CDCA7, CDCA5, CDCA8, RSF1, SPRED1, SPRED2, RELB,
ZNF846, COPS8, COPS2, COPS6, COPS4, COPS5, ZNF593, ZNF599, FDFT1, FAM135A, IGF2, FBXL20, SSB, TEX15, THYN1, NTF3, UGDH, TSEN54, CXADR, SLC75A1, TTC13, EPGN, SLC31A2, ZFP90, EGR1,
DALRD3, INF2, PTDSS1, PTDSS2, CNTD1, ZEB1, OBSL1, FBXO43, FBXO42, SFRP5, CEMIP, EPCAM, TCEAL9, WBP4, KLK10, MORF4, C8orf82, LRRK1, MRPL10, MRPL17, MRPL18, SNCG, SNCB, RNF126, RNF125,
RNF121, GPN3, NBN, NFKB1, NFKB2, SIAH1, PDZRN3, DDX24, TWSG1, P2RX4, RMDN3, DENND1C, DENND1B, DENND1A, DIS3, BAP1, ZCCHC10, RTL4, FBH1, FBXW10B, PTGR1, CEP112, BPNT2, FZD10, MRI1,
MAPK1IP1L, DST, DSE, SLC22A23, ZNF83, ZNF81, SCARF2, TRPC4AP, CCDC77, IMMP2L, NFATC2, NFATC4, GFER, SRRT, PVR, FAM219B, NRIP1, CDKN2AIP, OCIAD1, CHERP, HELQ, MYADM, TEKT5, KIAA0753, SAFB2,
SEC14L1, UPF1, IL18, IL15, ABHD12B, ZDHHC20, ZDHHC23, AKR1B1, MS4A8, ZNF140, DNTT, ZNF146, MAGOH, SOD1, PKIG, NIT2, TYSND1, LIAT1, ZFTRAF1, NUP155, MAPK3, MAPK6, THNSL1, ZC3HC1, SYNPO,
ATRNL1, MBTD1, CTCF, HSCB, ZNF426, ZNF428, CCDC186, NEDD8, P2RY11, SFR1, DDHD2, DAB2, WNT7A, CSRNP1, COX6C, BUB1, OGT, TMEM138, C19orf44, XK, ANKFN1, COQ5, FCHO1, PNPO, CLDND1,
RIC8B, PHF8, WWC2, PHF6, PHF7, PHF2, RABAC1, C2CD4B, RPS26, RPS23, ATRX, CHMP1A, PREB, C22orf46P, TTC9C, NOSIP, ENTPD1, SNAPC5, TNFRSF10A, ZFP14, CAGE1, PROCR, KIF3B, KIF3C, STAMBP,
EMP2, TMSB4X, SVBP, CCDC22, CIAO2B, CEBPZ, APBB3, BCLAF3, WDR7, WDR4, DIAPH3, SNX33, SNX32, TRIM52, CCNDBP1, HSD17B1, ALDH3B1
